prophylactic
Homo sapiens, Harmonizome dataset GeneRIF Biological Term Annotations

Set type: biological term
Association: gene-biological term associations from literature-supported statements describing functions of genes
Measurement: association by literature curation

Genes (28):
- ADAMTS13 (ADAM metallopeptidase with thrombospondin type 1 motif 13)
- ANGPT1 (angiopoietin 1)
- ANGPT2 (angiopoietin 2)
- BMAL1 (basic helix-loop-helix ARNT like 1)
- BRCA1 (BRCA1 DNA repair associated)
- BRCA2 (BRCA2 DNA repair associated)
- CD34 (CD34 molecule)
- CDH1 (cadherin 1)
- CLOCK (clock circadian regulator)
- COMT (catechol-O-methyltransferase)
- DRD1 (dopamine receptor D1)
- F7 (coagulation factor VII)
- F8 (coagulation factor VIII)
- FYN (FYN proto-oncogene, Src family tyrosine kinase)
- GNB3 (G protein subunit beta 3)
- HLA-A (major histocompatibility complex, class I, A)
- MAOA (monoamine oxidase A)
- MEFV (MEFV innate immunity regulator, pyrin)
- MMP9 (matrix metallopeptidase 9)
- MSH2 (mutS homolog 2)
- MYH9 (myosin heavy chain 9)
- NOD2 (nucleotide binding oligomerization domain containing 2)
- OGFR (opioid growth factor receptor)
- PER3 (period circadian regulator 3)
- PON1 (paraoxonase 1)
- RET (ret proto-oncogene)
- TIMELESS (timeless circadian regulator)
- XBP1 (X-box binding protein 1)
